GO term: late endosome
Species: Mus musculus
Database: Gene Ontology annotations
Description: A prelysosomal endocytic organelle differentiated from early endosomes by lower lumenal pH and different protein composition. Late endosomes are more spherical than early endosomes and are mostly juxtanuclear, being concentrated near the microtubule organizing center.
Identifier: GO:0005770
Synonyms: prevacuolar compartment
Parent terms: is a endosome
Child terms with annotated genes: multivesicular body (74); late endosome membrane (176); late endosome lumen (2); Mon1-Ccz1 complex (4)
Aspect: cellular component
Evidence codes: EXP inferred from experiment; IBA biological aspect of ancestor; IDA direct assay; IEA electronic annotation; IMP mutant phenotype; IPI physical interaction; ISO sequence orthology; ISS sequence or structural similarity; NAS non-traceable author statement; TAS traceable author statement

Genes annotated directly (94):
- Abca5 (ATP-binding cassette, sub-family A member 5): is active in, IBA | located in, IDA PMID:15870284
- Ankrd13d (ankyrin repeat domain 13 family, member D): is active in, IBA | located in, IEA
- Ap5b1 (adaptor-related protein complex 5, beta 1 subunit): located in, NAS PMID:22022230
- Ap5m1 (adaptor-related protein complex 5, mu 1 subunit): is active in, IBA | located in, NAS PMID:22022230; ISS; ISO
- Ap5s1 (adaptor-related protein 5 complex, sigma 1 subunit): is active in, IBA | located in, NAS PMID:22022230; ISS; ISO
- Ap5z1 (adaptor-related protein complex 5, zeta 1 subunit): located in, NAS PMID:22022230
- Astn2 (astrotactin 2): located in, EXP PMID:20573900; IEA
- Atp9a (ATPase, class II, type 9A): located in, IDA PMID:36604604; IEA; ISO
- Axin1 (axin 1): is active in, IDA PMID:25002183 | located in, IEA
- Bace1 (beta-site APP cleaving enzyme 1): located in, EXP PMID:25592972; ISS; IEA; ISO
- Cd1d1 (CD1d1 antigen): located in, IDA (part of fibroblast) PMID:11754812
- Cd2ap (CD2-associated protein): is active in, IDA PMID:15956777
- Cd63 (CD63 antigen): located in, IDA PMID:14668490; IDA PMID:27435297
- Cd74 (CD74 antigen (invariant polypeptide of major histocompatibility complex, class II antigen-associated)): located in, EXP PMID:11483509; IDA PMID:15294975; IDA PMID:11483509; IEA
- Chmp2b (charged multivesicular body protein 2B): colocalizes with, IEA; ISO
- Clcn3 (chloride channel, voltage-sensitive 3): located in, ISS; ISO
- Clec16a (C-type lectin domain family 16, member A): colocalizes with, IBA
- Cln3 (CLN3 lysosomal/endosomal transmembrane protein, battenin): is active in, IBA | located in, IDA (part of granule cell; part of cerebellum) PMID:15588329; ISS; IEA; ISO
- Cst7 (cystatin F (leukocystatin)): is active in, IBA | located in, IMP PMID:15212960
- Ddit3 (DNA-damage inducible transcript 3): located in, IDA PMID:23028046
- Derl1 (Der1-like domain family, member 1): located in, IDA PMID:19509052
- Derl2 (Der1-like domain family, member 2): located in, IDA PMID:19509052
- Dnm1l (dynamin 1-like): located in, EXP PMID:29853636; IEA
- Elapor1 (endosome-lysosome associated apoptosis and autophagy regulator 1): colocalizes with, IBA; ISO
- Gnpnat1 (glucosamine-phosphate N-acetyltransferase 1): located in, IDA PMID:10777580
- Grin2b (glutamate receptor, ionotropic, NMDA2B (epsilon 2)): located in, IDA PMID:31424425; IEA
- H2-DMa (histocompatibility 2, class II, locus DMa): located in, IDA PMID:7584146; IDA PMID:7985028
- H2-DMb2 (histocompatibility 2, class II, locus Mb2): located in, IDA PMID:7584146
- Hspa8 (heat shock protein family A (Hsp70) member 8): located in, IDA (part of dendritic cell) PMID:21238931
- Igf2r (insulin-like growth factor 2 receptor): is active in, IBA | located in, ISO; IEA
- Insr (insulin receptor): located in, EXP PMID:27322061; IEA
- Irgm1 (immunity-related GTPase family M member 1): located in, IDA (part of macrophage) PMID:16888103; IDA PMID:20072621
- Lamp1 (lysosomal-associated membrane protein 1): is active in, IDA PMID:16249233 | located in, IDA PMID:12446704; IDA PMID:14668490; IDA PMID:15294975; IDA PMID:16415873; 6 more
- Lamp2 (lysosomal-associated membrane protein 2): located in, IDA PMID:14668490; IEA; ISO PMID:15229288
- Lamp5 (lysosomal-associated membrane protein family, member 5): located in, IDA PMID:25592972
- Lamtor2 (late endosomal/lysosomal adaptor, MAPK and MTOR activator 2): located in, IDA PMID:15263099; IDA PMID:19177150; IDA PMID:24841562
- Lamtor3 (late endosomal/lysosomal adaptor, MAPK and MTOR activator 3): is active in, IPI with Iqgap1 PMID:24841562 | located in, IDA PMID:15263099; IDA PMID:19177150; IDA PMID:24841562
- Ldlr (low density lipoprotein receptor): located in, IDA PMID:11092755; ISS; IEA; ISO
- Lgmn (legumain): located in, IDA (part of columnar/cuboidal epithelial cell; part of collecting duct) PMID:12775715
- M6pr (mannose-6-phosphate receptor, cation dependent): is active in, IBA | located in, IDA PMID:12388596
- Map2k1 (mitogen-activated protein kinase kinase 1): located in, TAS PMID:19565474; IEA
- Map2k2 (mitogen-activated protein kinase kinase 2): located in, TAS PMID:19565474; IEA
- Mapk1 (mitogen-activated protein kinase 1): located in, TAS PMID:19565474; IEA
- Mapk3 (mitogen-activated protein kinase 3): located in, TAS PMID:19565474; IEA
- Mapkap1 (mitogen-activated protein kinase associated protein 1): is active in, ISS; IEA; ISO
- Mcoln1 (mucolipin 1): located in, ISS; IEA; ISO; ISO PMID:11897010
- Mfsd12 (major facilitator superfamily domain containing 12): located in, ISO | part of, IEA
- Myo5a (myosin VA): colocalizes with, ISO
- Nbr1 (NBR1, autophagy cargo receptor): located in, IDA PMID:19250911
- Negr1 (neuronal growth regulator 1): located in, IEA; ISO PMID:27940359
- Nmnat2 (nicotinamide nucleotide adenylyltransferase 2): located in, IDA PMID:20943658
- Npc2 (NPC intracellular cholesterol transporter 2): located in, IEA
- Nsg1 (neuron specific gene family member 1): is active in, IBA | located in, IDA PMID:28874679; ISS; ISO; IEA
- Nsg2 (neuron specific gene family member 2): is active in, IBA | located in, ISS; ISO
- Ntrk1 (neurotrophic tyrosine kinase, receptor, type 1): located in, IDA PMID:24760869; ISS; ISO; IEA
- Prkaa1 (protein kinase, AMP-activated, alpha 1 catalytic subunit): is active in, IDA PMID:25002183 | located in, IEA
- Prkaa2 (protein kinase, AMP-activated, alpha 2 catalytic subunit): is active in, IDA PMID:25002183 | located in, IEA
- Psap (prosaposin): located in, ISS; ISO
- Rab22a (RAB22A, member RAS oncogene family): is active in, IBA | located in, ISS; IEA
- Rab31 (RAB31, member RAS oncogene family): is active in, IBA | located in, ISO; IEA
- Rab34 (RAB34, member RAS oncogene family): located in, IDA (part of macrophage) PMID:23197834
- Rab7 (RAB7, member RAS oncogene family): colocalizes with, ISO | is active in, IBA | located in, IDA PMID:11172003; IDA (part of granule cell; part of cerebellum) PMID:15588329; IDA PMID:19509052; IDA PMID:20943658; 9 more
- Rab7b (RAB7B, member RAS oncogene family): is active in, IBA | located in, IDA PMID:17395780; IDA PMID:19587007; IEA; ISO
- Rab9 (RAB9, member RAS oncogene family): is active in, IBA | located in, ISS; IEA; ISO; ISO PMID:15078902
- Rasef (RAS and EF hand domain containing): located in, EXP PMID:38901651; IEA; ISO
- Rasgef1b (RasGEF domain family, member 1B): located in, IEA
- Rhob (ras homolog family member B): located in, IDA PMID:17623777
- Rnf128 (ring finger protein 128): is active in, IBA | located in, IDA PMID:12705856
- Sdf4 (stromal cell derived factor 4): located in, IMP PMID:8609160; ISS; ISO; IEA
- Sla2 (Src-like-adaptor 2): located in, IDA PMID:12024036; IEA
- Slc11a1 (solute carrier family 11 (proton-coupled divalent metal ion transporters), member 1): located in, IDA PMID:16905747; IDA PMID:17620357; IMP PMID:9034150
- Slc31a1 (solute carrier family 31, member 1): located in, IDA PMID:24167251
- Slc31a2 (solute carrier family 31, member 2): located in, IDA PMID:24167251
- Slc9a6 (solute carrier family 9 (sodium/hydrogen exchanger), member 6): located in, IDA PMID:24035762
- Smo (smoothened, frizzled class receptor): located in, IDA PMID:35353806
- Stard3 (StAR related lipid transfer domain containing 3): located in, TAS PMID:12011453; IEA
- Stk11 (serine/threonine kinase 11): is active in, IDA PMID:25002183 | located in, IEA
- Stx8 (syntaxin 8): is active in, IDA PMID:16760431 | located in, IEA; ISO
- Tcirg1 (T cell, immune regulator 1, ATPase, H+ transporting, lysosomal V0 protein A3): located in, IDA PMID:12672822; IDA PMID:19549681
- Tmem163 (transmembrane protein 163): is active in, IEA
- Tmem25 (transmembrane protein 25): located in, IDA PMID:31424425; IEA
- Tmem9 (transmembrane protein 9): located in, ISS; IEA; ISO; ISO PMID:12359240
- Ttpa (tocopherol (alpha) transfer protein): is active in, IBA | located in, ISO
- Unc13d (unc-13 homolog D): located in, IEA
- Vamp5 (vesicle-associated membrane protein 5): located in, IDA (part of myotube) PMID:9725904
- Vps11 (VPS11, CORVET/HOPS core subunit): colocalizes with, ISO | located in, ISO
- Vps26b (VPS26 retromer complex component B): located in, IDA PMID:21920005; IEA
- Vps35 (VPS35 retromer complex component): is active in, IBA | located in, IEA
- Vps36 (vacuolar protein sorting 36): located in, IDA PMID:15755741; IEA
- Vps39 (VPS39 HOPS complex subunit): is active in, ISO | located in, ISS; IEA; ISO
- Vps41 (VPS41 HOPS complex subunit): is active in, IBA | located in, IDA PMID:14668490; IEA; ISO
- Washc1 (WASH complex subunit 1): located in, IDA PMID:27390154; ISO
- Zc3hav1 (zinc finger CCCH type, antiviral 1): located in, EXP PMID:23776219; IEA
- Zfyve26 (zinc finger, FYVE domain containing 26): located in, IEA; ISO; ISO PMID:25365221

Genes annotated directly: located in, IEA; ISO (29):
Ctns, Vps18, Vps33a, Vps4a, Tsg101, Ifnar1, Bst2, Exoc8, Src, Vopp1, Spg11, Slc30a3, F2r, Atp13a2, Slc30a2, Slc30a4, Vps33b, Vipas39, Ctss, Mon1b, Trf, Kidins220, Sppl2a, Chid1, Rmc1,
Rilp, Kcnq1, Bltp3a, Ecpas

Genes annotated directly: located in, ISS; IEA; ISO (25):
- Kcmf1 (potassium channel modulatory factor 1)
- Pik3c3 (phosphatidylinositol 3-kinase catalytic subunit type 3)
- Ube2a (ubiquitin-conjugating enzyme E2A)
- Uvrag (UV radiation resistance associated gene)
- Slc38a9 (solute carrier family 38, member 9)
- Rab27a (RAB27A, member RAS oncogene family)
- Rap1a (Rap1a member of RAS oncogene family)
- Rapgef2 (Rap guanine nucleotide exchange factor (GEF) 2)
- Osbpl1a (oxysterol binding protein-like 1A)
- Grn (granulin)
- Snx32 (sorting nexin 32)
- Sqstm1 (sequestosome 1)
- Micall1 (microtubule associated monooxygenase, calponin and LIM domain containing -like 1)
- Atp7b (ATPase, copper transporting, beta polypeptide)
- Tmem230 (transmembrane protein 230)
- Mtm1 (X-linked myotubular myopathy gene 1)
- Apoa5 (apolipoprotein A-V)
- Vps13c (vacuolar protein sorting 13C)
- Cxcr4 (C-X-C motif chemokine receptor 4)
- Ticam2 (TIR domain containing adaptor molecule 2)
- Abca3 (ATP-binding cassette, sub-family A member 3)
- Rab27b (RAB27B, member RAS oncogene family)
- Magi2 (membrane associated guanylate kinase, WW and PDZ domain containing 2)
- Wdr48 (WD repeat domain 48)
- Pcsk9 (proprotein convertase subtilisin/kexin type 9)

Genes annotated directly: is active in, IBA | located in, ISS; IEA; ISO (9):
- Snx14 (sorting nexin 14)
- Ankrd13b (ankyrin repeat domain 13b)
- Fyco1 (FYVE and coiled-coil domain containing 1)
- Snx16 (sorting nexin 16)
- Tmem59 (transmembrane protein 59)
- Dennd10 (DENN domain containing 10)
- Ankrd13a (ankyrin repeat domain 13a)
- Parm1 (prostate androgen-regulated mucin-like protein 1)
- Pik3r4 (phosphoinositide-3-kinase regulatory subunit 4)

Genes annotated directly: located in, ISO; IEA (5):
- Atg9a (autophagy related 9A)
- Atp7a (ATPase, copper transporting, alpha polypeptide)
- Chmp3 (charged multivesicular body protein 3)
- Dync1li2 (dynein, cytoplasmic 1 light intermediate chain 2)
- Htt (huntingtin)

Genes annotated directly: located in, ISO (13):
- Apoe (apolipoprotein E)
- Arf1 (ARF GTPase 1)
- Ccz1 (CCZ1 vacuolar protein trafficking and biogenesis associated)
- Dync1li1 (dynein cytoplasmic 1 light intermediate chain 1)
- Dysf (dysferlin)
- Gja1 (gap junction protein, alpha 1)
- Lipc (lipase C, hepatic type)
- Map1lc3a (microtubule-associated protein 1 light chain 3 alpha)
- Psen2 (presenilin 2)
- Rab14 (RAB14, member RAS oncogene family)
- Slc11a2 (solute carrier family 11 (proton-coupled divalent metal ion transporters), member 2)
- Stx7 (syntaxin 7)
- Vps16 (VSP16 CORVET/HOPS core subunit)

Genes annotated directly: is active in, IBA (8):
- Clcn6 (chloride channel, voltage-sensitive 6)
- Clcn7 (chloride channel, voltage-sensitive 7)
- Rab9b (RAB9B, member RAS oncogene family)
- Rnf133 (ring finger protein 133)
- Rnf148 (ring finger protein 148)
- Rnf149 (ring finger protein 149)
- Siglec1 (sialic acid binding Ig-like lectin 1, sialoadhesin)
- Vps8 (VPS8 CORVET complex subunit)

Genes annotated directly: is active in, IBA | located in, IEA; ISO (4):
- Ankrd27 (ankyrin repeat domain 27)
- Mvb12b (multivesicular body subunit 12B)
- Rubcn (RUN domain and cysteine-rich domain containing, Beclin 1-interacting protein)
- Tmem192 (transmembrane protein 192)

Shown not to apply (2):
- Trappc9 (trafficking protein particle complex 9): located in, IDA PMID:20004763
- Rufy1 (RUN and FYVE domain containing 1): located in, IDA PMID:11172003

Complexes and other annotated entities (1):
- AP-5 Adaptor complex: located in, NAS PMID:22022230

Further genes annotated to more specific terms (147):
Abcb6, Abhd6, Acp3, Anxa2, Anxa6, Anxa8, Arap1, Arl8a, Arl8b, Atp10b, Atp13a3, Atp13a4, Atp13a5, B2m, Baiap3, BC051665, Bloc1s6, Cd300lg, Cd68, Cd79a, Cdc50a, Cdip1, Chmp1a, Chmp1b, Chmp1b2,
Chmp2a, Chmp4b, Chmp4c, Chmp5, Chmp6, Chmp7, Clcn4, Crhbp, Crhr1, Cst3, Cts3, Cts8, Ctsj, Ctsl, Ctsm, Cyb561a3, Egfr, Entrep1, Galntl5, Gapdh, Gfra1, Gimap5, Gpr65, H2-Aa, H2-Ab1,
H2-DMb1, H2-Ea, H2-Eb1, H2-Eb2, H2-Oa, H2-Ob, Hgs, Ifitm1, Ifitm2, Ifitm3, Ifitm6, Ifitm7, Ighg2a, Kcnk6, Lamp3, Lamtor1, Lamtor4, Lamtor5, Laptm4a, Laptm4b, Litaf, Litafd, Lrat, Lrrk2, Marchf1,
Marchf8, Mbl1, Mbl2, Mcoln2, Mcoln3, Mitd1, Mmd, Mon1a, Mr1, Mreg, Mtmr4, Mvb12a, Myof, Ndfip2, Nedd4l, Notch1, Npc1, Osbpl11, Osbpl9, Pikfyve, Pip4p1, Pip4p2, Pld1, Pld3, Plekhm1,
Pmel, Prkar1a, Prkar1b, Rab11a, Rab39a, Rab44, Rnf13, Sftpa1, Sftpb, Sftpc, Sftpd, Sis, Slc17a8, Slc1a1, Slc29a3, Slc2a4, Slc39a14, Slc9a8, Slc9a9, Snf8, Sorl1, Spaar, Stard3nl, Steap3, Stoml1,
Stx11, Tmem106b, Tpcn2, Tpt1, Tspan15, Ubxn6, Vamp7, Vamp8, Vps28, Vps37a, Vps37b, Vps37c, Vps37d, Vps4b, Vta1, Vti1b, Wdr81, Wdr91, Yipf1, Yipf2, Zmpste24, Zp2
